large ribosomal subunit
Bos taurus, Gene Ontology annotations

The larger of the two subunits of a ribosome. Two sites on the ribosomal large subunit are involved in translation, namely the aminoacyl site (A site) and peptidyl site (P site).

Identifier: GO:0015934
Synonyms: ribosomal large subunit
Parent terms: is a ribosomal subunit
Child terms with annotated genes: organellar large ribosomal subunit (49); cytosolic large ribosomal subunit (98)
Aspect: cellular component
Evidence codes: IBA biological aspect of ancestor; IEA electronic annotation; ISS sequence or structural similarity

Genes annotated directly (2):
- RPL27 (ribosomal protein L27): part of, ISS
- MRPL20 (mitochondrial ribosomal protein L20): part of, IBA

Genes annotated directly: part of, IEA (35):
- A0A3Q1LWC9
- A0AAA9RVX2
- A0AAF6Z153
- A0ABI0NL64
- A0ABI0NS48
- A0ABI0P6I3
- E1BE42
- E1BFM3
- F1MQJ8
- F1N0W3
- G3MWX5
- G3MX45
- G3N288
- G3N2R1
- G3X7N2
- MRPL1 (mitochondrial ribosomal protein L1)
- MRPL15 (mitochondrial ribosomal protein L15)
- MRPL22 (mitochondrial ribosomal protein L22)
- MRPL30 (mitochondrial ribosomal protein L30)
- MRPL32 (mitochondrial ribosomal protein L32)
- NPAS2 (neuronal PAS domain protein 2)
- RPL10 (ribosomal protein L10)
- RPL10A (ribosomal protein L10a)
- RPL10L (ribosomal protein L10 like)
- RPL13A (ribosomal protein L13a)
- RPL14 (ribosomal protein L14)
- RPL17 (ribosomal protein L17)
- RPL23 (ribosomal protein L23)
- RPL26 (ribosomal protein L26)
- RPL26L1 (ribosomal protein L26 like 1)
- RPL27A (ribosomal protein L27a)
- RPL31 (ribosomal protein L31)
- RPL35 (ribosomal protein L35)
- RPL6 (ribosomal protein L6)
- RPL8 (ribosomal protein L8)

Further genes annotated to more specific terms (116):
- MRPL50 (mitochondrial ribosomal protein L50)
- RPL4 (ribosomal protein L4)
- F1N3R2
- MRPL12 (mitochondrial ribosomal protein L12)
- RPL28 (ribosomal protein L28)
- F1MHJ6
- RPL18 (ribosomal protein L18)
- RPL37 (ribosomal protein L37)
- MRPL17 (mitochondrial ribosomal protein L17)
- A0A3Q1MBQ4
- MRPL16 (mitochondrial ribosomal protein L16)
- MRPL46 (mitochondrial ribosomal protein L46)
- RPL13 (ribosomal protein L13)
- RPL15 (ribosomal protein L15)
- A0A3Q1LST0
- MRPL38 (mitochondrial ribosomal protein L38)
- MRPL19 (mitochondrial ribosomal protein L19)
- G3MYE2
- LOC101902561 (large ribosomal subunit protein eL21-like)
- MRPL43 (mitochondrial ribosomal protein L43)
- RPL9 (ribosomal protein L9)
- A0AAA9SVG2
- RPL21 (ribosomal protein L21)
- A0A3Q1LVC3
- A0ABI0NW65
- A0AAF6YTE4
- MRPL27 (mitochondrial ribosomal protein L27)
- A0A3Q1LP69
- RPL39 (ribosomal protein L39)
- RPL19 (ribosomal protein L19)
- MRPL48 (mitochondrial ribosomal protein L48)
- RPL5 (ribosomal protein L5)
- E1BHM9
- A0AAA9T879
- MRPL2 (mitochondrial ribosomal protein L2)
- A0AAA9T1N2
- G3N1F5
- E1BFX3
- RPL29 (ribosomal protein L29)
- RPL3 (ribosomal protein L3)
- LOC101906221 (large ribosomal subunit protein eL42-like)
- RPL23A (ribosomal protein L23a)
- RPL37A (ribosomal protein L37a)
- F1MM67
- MRPL58 (mitochondrial ribosomal protein L58)
- A0A3Q1M695
- RPL11 (ribosomal protein L11)
- RPL18A (ribosomal protein L18a)
- MRPL40 (mitochondrial ribosomal protein L40)
- MRPS18A (mitochondrial ribosomal protein S18A)
- RPL32 (ribosomal protein L32)
- RPL30 (ribosomal protein L30)
- MRPL49 (mitochondrial ribosomal protein L49)
- MRPL41 (mitochondrial ribosomal protein L41)
- MRPL55 (mitochondrial ribosomal protein L55)
- A0A3Q1M4M0
- LOC107132395 (large ribosomal subunit protein uL23-like)
- MRPL47 (mitochondrial ribosomal protein L47)
- MRPL21 (mitochondrial ribosomal protein L21)
- MRPL34 (mitochondrial ribosomal protein L34)
- E1B8L7
- MRPL28 (mitochondrial ribosomal protein L28)
- RPL7 (ribosomal protein L7)
- LOC132344312 (large ribosomal subunit protein eL21-like)
- F1MG09
- MRPL54 (mitochondrial ribosomal protein L54)
- E1B983
- MRPL11 (mitochondrial ribosomal protein L11)
- MRPL52 (mitochondrial ribosomal protein L52)
- UBA52 (ubiquitin A-52 residue ribosomal protein fusion product 1)
- F1N7A3
- RPL34 (ribosomal protein L34)
- MRPL18 (mitochondrial ribosomal protein L18)
- RPL36A (ribosomal protein L36a)
- MRPL9 (mitochondrial ribosomal protein L9)
- LOC132344467 (large ribosomal subunit protein uL23)
- MRPL33 (mitochondrial ribosomal protein L33)
- MRPL3 (mitochondrial ribosomal protein L3)
- MRPL44 (mitochondrial ribosomal protein L44)
- G3MXR3
- MRPL57 (mitochondrial ribosomal protein L57)
- A0A3Q1M547
- LOC781576 (large ribosomal subunit protein eL33-like)
- RPL38 (ribosomal protein L38)
- F1MJ14
- G3N2H8
- MRPS30 (mitochondrial ribosomal protein S30)
- RPLP0 (ribosomal protein lateral stalk subunit P0)
- MRPL45 (mitochondrial ribosomal protein L45)
- A0AAA9T6K1
- RPL7A (ribosomal protein L7a)
- F1MDX5
- G3N0T8
- MRPL24 (mitochondrial ribosomal protein L24)
- G3MXR5
- MRPL53 (mitochondrial ribosomal protein L53)
- MRPL14 (mitochondrial ribosomal protein L14)
- RPL22 (ribosomal protein L22)
- RPL36 (ribosomal protein L36)
- RPL35A (ribosomal protein L35a)
- MRPL37 (mitochondrial ribosomal protein L37)
- RPLP1 (ribosomal protein lateral stalk subunit P1)
- F1MH76
- MRPL42 (mitochondrial ribosomal protein L42)
- RPLP2 (ribosomal protein lateral stalk subunit P2)
- MRPL4 (mitochondrial ribosomal protein L4)
- MRPL10 (mitochondrial ribosomal protein L10)
- RPL12 (ribosomal protein L12)
- MRPL13 (mitochondrial ribosomal protein L13)
- A0A452DJ23
- MRPL39 (mitochondrial ribosomal protein L39)
- LOC101903301 (large ribosomal subunit protein eL15)
- MRPL51 (mitochondrial ribosomal protein L51)
- A0A3Q1LKR0
- RPL3L (ribosomal protein L3 like)
- RPL24 (ribosomal protein L24)
